Organism: Drosophila melanogaster
Source: FlyEnrichr library GO Biological Process GeneRIF Predicted zscore
Set type: genes predicted for the term from their co-expression with genes already linked to it

Genes (91):
RhoGAP100F stmA Rh5 qvr Eno Cadps AMPKalpha tim slo ninaC Marf bdl nec unc79 DopEcR Letm1 unc80 tutl Pi4KIIIalpha Mhcl RyR inaD Treh syd retinin
ACC Idh Piezo Men Or49a sdt siz Pdh t Ir76b Cds CanA1 rtp Gr33a Iris D2hgdh ninaE Or92a ninaB Or65a Snmp1 Nep4 hppy Amph nompC
didum sky Orco Gpdh1 Adh Rbp na csw SPE GluClalpha Acsl Or47b Dab Loxl2 Obp69a speck eas Nmdar1 Desat1 Arr2 bs lap cry LIMK1 cac
NaCP60E spir Mob2 DCTN1-p150 Est-6 boss Calx Tps1 EndoA dnr1 Irk2 Idgf4 Fife Ca-alpha1D AkhR Pcyt2

Gene set: acetaldehyde metabolic process (GO:0006117)
